Set: TG(18:1(11Z)/20:3(5Z,8Z,11Z)/22:5(7Z,10Z,13Z,16Z,19Z))
Species: Homo sapiens
Database: Harmonizome dataset HMDB Metabolites of Enzymes
Link: http://www.hmdb.ca/metabolites/HMDB49342
Set type: metabolite
Association: protein-metabolite associations by manual literature curation
Measurement: association by literature curation

Genes (34):
APOA1, APOA4, APOA5, APOB, APOC3, APOE, CD36, CEL, CES1, CETP, CPT1A, CPT1B, CPT2, DGAT1, DGAT2, LIPA, LIPC, LIPE, LIPF, LIPG, LPL, MGLL, MOGAT1, MOGAT2, MOGAT3,
MTTP, P4HB, PLB1, PNLIP, PNLIPRP1, PNLIPRP2, PNPLA3, PNPLA4, SLC27A1
